Organism: Mus musculus
Source: TFLink, small- and large-scale evidence (part 3 of 4)

Targets, continued:
Mmp14, Mmp19, Mmp1a, Mmp1b, Mmp2, Mmp25, Mmp27, Mmp28, Mmp3, Mmp7, Mmp8, Mmp9, Mms19, Mms22l, Mmut, Mnat1, Mnd1, Mndal, Mnmip1, Mns1, Mnt, Moap1, Mob1a, Mob1b, Mob3a,
Mob3b, Mob3c, Mob4, Mocos, Mocs1, Mocs2, Mocs3, Mog, Mogat1, Mogs, Mon1a, Mon1b, Mon2, Morc2a, Morc3, Morf4l1, Morf4l2, Morn1, Morn2, Morn3, Morn5, Mospd2, Mospd3, Mov10, Mov10l1,
Mpc1, Mpc2, Mpdu1, Mpdz, Mpeg1, Mpg, Mphosph10, Mphosph6, Mphosph8, Mphosph9, Mpi, Mplkip, Mpnd, Mpo, Mpp2, Mpp3, Mpp4, Mpp7, Mppe1, Mpped1, Mpped2, Mprip, Mpst, Mptx1, Mpv17,
Mpv17l, Mpv17l2, Mpz, Mpzl1, Mpzl2, Mpzl3, Mr1, Mras, Mrc1, Mrc2, Mre11a, Mrfap1, Mrgbp, Mrgpra3, Mrgprd, Mrgprf, Mrgprx1, Mri1, Mrm1, Mrm2, Mrm3, Mrnip, Mro, Mroh1, Mroh2a,
Mroh3, Mroh4, Mroh5, Mroh7, Mroh9, Mrpl1, Mrpl10, Mrpl11, Mrpl12, Mrpl13, Mrpl14, Mrpl16, Mrpl17, Mrpl18, Mrpl2, Mrpl20, Mrpl21, Mrpl22, Mrpl23, Mrpl24, Mrpl28, Mrpl3, Mrpl30, Mrpl32, Mrpl33,
Mrpl34, Mrpl36, Mrpl37, Mrpl38, Mrpl39, Mrpl41, Mrpl43, Mrpl44, Mrpl45, Mrpl46, Mrpl47, Mrpl48, Mrpl49, Mrpl50, Mrpl51, Mrpl52, Mrpl53, Mrpl54, Mrpl55, Mrpl57, Mrpl58, Mrpl9, Mrps10, Mrps11, Mrps12,
Mrps14, Mrps15, Mrps16, Mrps17, Mrps18a, Mrps18b, Mrps18c, Mrps2, Mrps21, Mrps23, Mrps24, Mrps25, Mrps26, Mrps27, Mrps28, Mrps30, Mrps31, Mrps33, Mrps35, Mrps7, Mrps9, Mrrf, Mrs2, Mrtfa, Mrtfb,
Ms4a1, Ms4a10, Ms4a12, Ms4a14, Ms4a19, Ms4a2, Ms4a4a, Ms4a4b, Ms4a4c, Ms4a6b, Ms4a6c, Ms4a6d, Ms4a7, Ms4a8a, Msantd1, Msantd2, Msc, Msh2, Msh3, Msh4, Msh5, Msh6, Msi2, Msl2, Msl3,
Msmo1, Msr1, Msrb1, Mss51, Mst1, Mst1r, Msto1, Msx2, Msx3, Mt-Cyb, Mt1, Mt2, Mt4, Mta2, Mta3, Mtap, Mtarc1, Mtarc2, Mtbp, Mtch1, Mtch2, Mtcl1, Mtco1, Mtco2, Mtdh,
Mterf1a, Mterf2, Mterf3, Mterf4, Mtf1, Mtf2, Mtfmt, Mtfr1, Mtfr1l, Mtfr2, Mtg1, Mthfd1, Mthfd1l, Mthfd2, Mthfr, Mthfs, Mthfsd, Mthfsl, Mtif2, Mtif3, Mtln, Mtm1, Mtmr1, Mtmr10, Mtmr11,
Mtmr12, Mtmr14, Mtmr2, Mtmr3, Mtmr4, Mtmr6, Mtmr7, Mtmr9, Mtnap1, Mtnd1, Mtnd2, Mtnd3, Mtnd4, Mtnd4l, Mtnd5, Mtnd6, Mtor, Mtpap, Mtpn, Mtr, Mtres1, Mtrex, Mtrf1l, Mtrr, Mtss1,
Mtss2, Mttp, Mtus1, Mtx1, Mtx3, Muc1, Muc17, Muc19, Muc2, Muc4, Mul1, Mup5, Mus81, Mutyh, Mvb12a, Mvd, Mvk, Mvp, Mx1, Mx2, Mxd1, Mxd3, Mxi1, Myadm, Myadml2,
Mybbp1a, Mybl2, Mybpc1, Mybph, Mybphl, Myc, Mycbp2, Mycbpap, Mycl, Mycn, Myct1, Myd88, Mydgf, Myef2, Myf6, Myg1, Myh10, Myh11, Myh15, Myh7, Myh9, Myl1, Myl12a, Myl12b, Myl2,
Myl4, Myl6, Myl6b, Myl9, Mylip, Mylk, Mynn, Myo10, Myo15a, Myo15b, Myo18a, Myo18b, Myo19, Myo1b, Myo1c, Myo1d, Myo1e, Myo1f, Myo1g, Myo1h, Myo5a, Myo6, Myo7a, Myo9a, Myo9b,
Myocd, Myocos, Myof, Myog, Myom2, Myoz2, Mypop, Mysm1, Myt1, Myt1l, Mzf1, Mzt2, N4bp1, N4bp2, N4bp2l1, N4bp2l2, N4bp3, Naa12, Naa15, Naa16, Naa20, Naa25, Naa30, Naa35, Naa38,
Naa50, Naa60, Naa80, Naaa, Naalad2, Naaladl1, Nab1, Nab2, Nabp1, Nabp2, Nacc1, Nacc2, Nadk, Nadk2, Nadsyn1, Nae1, Naf1, Nagk, Naglu, Nagpa, Naif1, Naip2, Naip6, Nampt, Nanp,
Nap1l1, Nap1l2, Nap1l3, Nap1l4, Nap1l5, Napa, Napb, Napepld, Napg, Naprt, Napsa, Narf, Nars1, Nars2, Nasp, Nat10, Nat2, Nat3, Nat8f1, Nat8f4, Nat9, Natd1, Nav1, Nav2, Nav3,
Naxd, Naxe, Nbas, Nbdy, Nbeal1, Nbeal2, Nbn, Nbr1, Ncald, Ncam2, Ncapd2, Ncapg, Ncapg2, Ncaph, Ncaph2, Ncbp1, Ncbp2, Ncbp2as2, Ncbp3, Nccrp1, Ncdn, Nceh1, Ncf1, Ncf2, Ncf4,
Nck1, Nck2, Nckap1, Nckap1l, Nckap5, Nckap5l, Nckipsd, Ncln, Ncoa1, Ncoa2, Ncoa4, Ncoa5, Ncoa6, Ncoa7, Ncor2, Ncstn, Ndc1, Ndc80, Nde1, Ndel1, Ndfip1, Ndfip2, Ndor1, Ndrg1, Ndrg3,
Ndrg4, Ndst4, Ndufa10, Ndufa11, Ndufa12, Ndufa13, Ndufa3, Ndufa5, Ndufa6, Ndufa7, Ndufa8, Ndufa9, Ndufab1, Ndufaf1, Ndufaf2, Ndufaf3, Ndufaf4, Ndufaf5, Ndufaf6, Ndufaf7, Ndufb10, Ndufb11b, Ndufb2, Ndufb3, Ndufb4,
Ndufb5, Ndufb6, Ndufb7, Ndufb8, Ndufb9, Ndufc1, Ndufc2, Ndufs1, Ndufs2, Ndufs3, Ndufs4, Ndufs5, Ndufs6, Ndufs7, Ndufs8, Ndufv1, Ndufv2, Neb, Nebl, Necab1, Necab2, Necab3, Necap1, Necap2, Nectin1,
Nectin2, Nectin3, Nectin4, Nedd1, Nedd4l, Nedd8, Nedd9, Neil1, Neil3, Nek1, Nek10, Nek11, Nek2, Nek3, Nek4, Nek6, Nek7, Nek8, Nek9, Nelfa, Nelfb, Nelfcd, Nelfe, Nell1, Nemf,
Nemp1, Nes, Net1, Neu1, Neu2, Neu3, Neurl1a, Neurl1b, Neurl2, Neurl3, Neurl4, Neurod2, Nexn, Nf1, Nf2, Nfam1, Nfat5, Nfatc2, Nfatc2ip, Nfatc3, Nfatc4, Nfe2l1, Nfe2l2, Nfia, Nfic,
Nfil3, Nfix, Nfkb1, Nfkb2, Nfkbia, Nfkbib, Nfkbid, Nfkbie, Nfkbil1, Nfkbiz, Nfrkb, Nfs1, Nfu1, Nfx1, Nfxl1, Nfya, Nfyb, Nfyc, Ngdn, Ngef, Ngly1, Nhej1, Nherf1, Nherf2, Nhlrc1,
Nhlrc2, Nhlrc3, Nhp2, Nhsl1, Niban1, Niban2, Niban3, Nicol1, Nif3l1, Nifk, Nim1k, Nin, Ninj1, Ninj2, Ninl, Nip7, Nipa1, Nipa2, Nipal1, Nipal3, Nipbl, Nipsnap1, Nipsnap2, Nipsnap3b, Nisch,
Nit1, Nit2, Nkain2, Nkap, Nkapd1, Nkapl, Nkiras1, Nkiras2, Nkrf, Nktr, Nkx3-2, Nle1, Nlgn2, Nlk, Nln, Nlrc4, Nlrc5, Nlrp10, Nlrp1a, Nlrp1b, Nlrp3, Nlrp9b, Nlrx1, Nmbr, Nmd3,
Nme1, Nme2, Nme3, Nme6, Nme7, Nme8, Nme9, Nmi, Nmnat1, Nmnat2, Nmrk1, Nmrk2, Nmt1, Nmt2, Nnmt, Nnt, Noa1, Noazfp, Nob1, Noc2l, Noc3l, Noc4l, Noct, Nod1, Nod2,
Nol10, Nol12, Nol4, Nol4l, Nol6, Nol7, Nol8, Nol9, Nolc1, Nomo1, Nono, Nop10, Nop14, Nop16, Nop2, Nop53, Nop56, Nop58, Nop9, Nopchap1, Nos1ap, Nos2, Nosip, Nostrin, Notch1,
Notch4, Nova2, Nox1, Npas2, Npat, Npc1, Npc2, Npdc1, Npepps, Npffr2, Nphp3, Nphp4, Npl, Nploc4, Npm1, Npnt, Nppc, Npr1, Npr2, Nprl2, Nprl3, Npsr1, Nptn, Npw, Nqo2,
Nr0b2, Nr1d1, Nr1d2, Nr1h2, Nr1h3, Nr1h4, Nr2c1, Nr2c2, Nr2c2ap, Nr2e1, Nr2f1, Nr2f6, Nr4a1, Nr4a2, Nr4a3, Nr6a1, Nrap, Nras, Nrbf2, Nrbp1, Nrdc, Nrde2, Nrf1, Nrg4, Nrgn,
Nrip1, Nrip3, Nrl, Nrn1, Nrp2, Nrros, Nrtn, Nrxn1, Nrxn2, Nrxn3, Nsa2, Nsd1, Nsd2, Nsd3, Nsf, Nsfl1c, Nsg2, Nsl1, Nsmaf, Nsmce1, Nsmce2, Nsmce4a, Nsmf, Nsrp1, Nsun2,
Nsun3, Nsun4, Nsun5, Nsun6, Nsun7, Nt5c, Nt5c1a, Nt5c2, Nt5c3, Nt5dc1, Nt5dc2, Nt5dc3, Nt5m, Ntan1, Ntaq1, Nthl1, Ntm, Ntmt1, Ntn5, Ntng1, Ntng2, Ntpcr, Nts, Ntsr1, Nuak1,
Nuak2, Nub1, Nubp1, Nubp2, Nubpl, Nucb1, Nucb2, Nucks1, Nucleolin, Nudc, Nudcd1, Nudcd2, Nudcd3, Nudt1, Nudt12, Nudt13, Nudt16l1, Nudt17, Nudt18, Nudt19, Nudt2, Nudt21, Nudt22, Nudt3, Nudt4,
Nudt5, Nudt8, Nudt9, Nuf2, Nufip1, Nufip2, Nuggc, Numa1, Numb, Numbl, Nup107, Nup133, Nup153, Nup155, Nup160, Nup205, Nup210, Nup214, Nup35, Nup37, Nup42, Nup43, Nup50, Nup50l, Nup54,
Nup58, Nup85, Nup88, Nup93, Nupr1, Nus1, Nutf2, Nutm1, Nvl, Nwd1, Nxf1, Nxpe5, Nxph1, Nxt1, Nyap2, Nynrin, Oacyl, Oaf, Oard1, Oas1a, Oas1b, Oas1c, Oas1g, Oas2, Oas3,
Oasl1, Oasl2, Oaz1, Oaz2, Obi1, Obox5, Obsl1, Ocel1, Ociad1, Ocln, Ocm, Ocstamp, Odad1, Odad3, Odad4, Odc1, Odf2, Odf2l, Odr4, Oga, Ogdh, Ogdhl, Ogfod1, Ogfod2, Ogfrl1,
Ogg1, Ogt, Oit3, Ola1, Olfm4, Olfml3, Olfr13, Olig1, Olr1, Oma1, Opa1, Opa3, Ophn1, Oplah, Opn3, Oprd1, Oprl1, Optn, Or10a2, Or10a3b, Or10a4, Or10aa1, Or10aa3, Or10ac1, Or10ak11,
Or10ak16, Or10d1, Or10d1b, Or10d3, Or10d4, Or10d5, Or10g1b, Or10g9b, Or10h28, Or10j27, Or10j3b, Or10q1b, Or10v9, Or10x4, Or11a4, Or11g1, Or11g25, Or11g27, Or11h4, Or11j4, Or11l3, Or12d12, Or12d17, Or12j3, Or12k7,
Or13a19, Or13a21, Or13a22, Or13a27, Or13a28, Or13ae2, Or13c25, Or13c7, Or13g1, Or13p4, Or14a259, Or14j7, Or1ad1, Or1e16, Or1e23, Or1e29, Or1e30, Or1e34, Or1f12, Or1j12, Or1j15, Or1j17, Or1j21, Or1n2, Or1o2,
Or2a56, Or2ag1b, Or2ag2b, Or2b11, Or2bd2, Or2d2, Or2d2b, Or2d3, Or2f2, Or2h15, Or2l13, Or2m13, Or2r3, Or2t43, Or2t45, Or2v2, Or2w3b, Or2y1, Or2y14, Or2y1f, Or4a15, Or4a70, Or4a74, Or4c106, Or4c109,
Or4c10b, Or4c110, Or4c113, Or4c114, Or4c125, Or4c127, Or4c58, Or4d10, Or4d10c, Or4d11, Or4e2, Or4f14, Or4f47, Or4f60, Or4g7, Or4p19, Or4z4, Or51a10, Or51a5, Or51aa5, Or51ag1, Or51f1d, Or51i1, Or51r1, Or52ae7,
Or52ae9, Or52b3, Or52b4, Or52b4i, Or52e8b, Or52h7, Or52i2, Or52n1, Or52x1, Or52z1, Or52z14, Or56a41, Or56a42, Or56b1b, Or56b2, Or5a1, Or5ap2, Or5b112, Or5b117, Or5b3, Or5d16, Or5d3, Or5d47, Or5h18, Or5h26,
Or5k14, Or5k15, Or5k8, Or5l13, Or5l14, Or5m13, Or5m3, Or5m9b, Or5p50, Or5p56, Or5p79, Or5p80, Or5t9, Or5v1, Or5w18, Or6b9, Or6c205, Or6c208, Or6c216, Or6c2b, Or6c3, Or6c74, Or6c75, Or6c88, Or6d15,
Or6e1, Or6k14, Or6k2, Or6k6, Or6n1, Or6p1, Or7e169, Or7g26, Or7g27, Or7h8, Or8b1b, Or8b42, Or8b47, Or8b8, Or8d6, Or8g17, Or8g24, Or8g26, Or8g32, Or8g51, Or8k23, Or8s5, Or8u3, Or9e1, Or9g19,
Or9g4, Or9r7, Or9s15, Or9s18, Orai2, Orai3, Orc1, Orc2, Orc3, Orc4, Orc5, Orm1, Orm2, Ormdl2, Ormdl3, Os9, Osbp, Osbp2, Osbpl11, Osbpl1a, Osbpl2, Osbpl3, Osbpl5, Osbpl6, Osbpl7,
Osbpl8, Osbpl9, Oscar, Oscp1, Oser1, Osgep, Osgepl1, Osgin1, Osgin2, Osm, Osmr, Osr2, Ost4, Ostc, Ostm1, Otc, Otoa, Otogl, Otop2, Otor, Otos, Otub1, Otub2, Otud1, Otud4,
Otud6b, Otud7a, Otud7b, Otulin, Otx1, Ovca2, Ovol1, Oxa1l, Oxct1, Oxld1, Oxnad1, Oxr1, Oxsm, Oxsr1, P2rx1, P2rx2, P2rx3, P2rx4, P2rx5, P2rx6, P2rx7, P2ry1, P2ry10, P2ry10b, P2ry12,
P2ry13, P2ry14, P2ry2, P2ry6, P3h1, P3h3, P3h4, P4ha1, P4ha2, P4ha3, P4hb, Pa2g4, Pabir1, Pabpc1, Pabpc1l, Pabpc2, Pabpc4, Pabpn1, Pabpn1l, Pacc1, Pacrg, Pacrgl, Pacs1, Pacsin1, Pacsin2,
Padi4, Paf1, Pafah1b1, Pafah1b2, Pafah1b3, Pafah2, Pag1, Pagr1a, Pagr1b, Pah, Paics, Paip1, Paip2, Paip2b, Pak1, Pak1ip1, Pak2, Pak4, Pak6, Pakap, Palb2, Pald1, Palld, Pals1, Pam,
Pam16, Pan2, Pan3, Pank1, Pank2, Pank3, Pank4, Panx1, Panx2, Paox, Papln, Papola, Papolg, Papss1, Paqr3, Paqr4, Paqr5, Paqr7, Paqr8, Paqr9, Pard3, Pard6b, Pard6g, Parg, Park7,
Parl, Parn, Parp10, Parp11, Parp12, Parp14, Parp16, Parp2, Parp3, Parp4, Parp6, Parp8, Parp9, Parpbp, Pars2, Parva, Parvb, Parvg, Pask, Pate1, Pate2, Patj, Patl1, Patz1, Pawr,
Pax1, Pax3, Pax4, Pax5, Pax6, Pax8, Paxbp1, Paxip1, Paxx, Pbdc1, Pbk, Pbld1, Pbld2, Pbrm1, Pbx1, Pbx2, Pbx3, Pcare, Pcbp1, Pcbp2, Pcbp3, Pcca, Pccb, Pcdh1, Pcdh7,
Pcdh9, Pcdha11, Pcdha3, Pcdhac1, Pcdhb1, Pcdhb10, Pcdhb14, Pcdhb16, Pcdhb18, Pcdhga5, Pcdhgb5, Pcdhgc3, Pcdhgc5, Pced1a, Pcf11, Pcgf1, Pcgf2, Pcgf3, Pcgf5, Pcif1, Pck2, Pclaf, Pcm1, Pcmt1, Pcmtd1,
Pcmtd2, Pcna, Pcnp, Pcnt, Pcnx2, Pcnx3, Pcnx4, Pcolce, Pcp2, Pcp4, Pcp4l1, Pcsk4, Pcsk7, Pcx, Pcyox1, Pcyt1a, Pcyt1b, Pcyt2, Pdap1, Pdcd1, Pdcd11, Pdcd1lg2, Pdcd2, Pdcd2l, Pdcd6,
Pdcd6ip, Pdcd7, Pdcl, Pdcl3, Pde10a, Pde11a, Pde12, Pde1a, Pde3b, Pde4a, Pde4b, Pde4c, Pde4d, Pde4dip, Pde5a, Pde6b, Pde6d, Pde7a, Pde7b, Pde8a, Pde9a, Pdf, Pdgfa, Pdgfb, Pdgfc,
Pdgfra, Pdgfrb, Pdgfrl, Pdhb, Pdia3, Pdia4, Pdik1l, Pdk1, Pdk2, Pdk3, Pdlim1, Pdlim2, Pdlim5, Pdlim7, Pdp1, Pdp2, Pdpk1, Pdpr, Pdrg1, Pds5a, Pds5b, Pdss1, Pdss2, Pdxdc1, Pdxk,
Pdxp, Pdzd2, Pdzd7, Pdzd9, Pdzk1ip1, Pea15a, Peak1, Pecam1, Peds1, Pef1, Peli1, Peli2, Peli3, Pelp1, Pemt, Penk, Pepd, Pepf, Per1, Per2, Per3, Perm1, Perp, Pes1, Pet100,
Pet117, Pex1, Pex10, Pex11a, Pex11b, Pex11g, Pex12, Pex13, Pex14, Pex16, Pex19, Pex3, Pex5, Pex5l, Pex6, Pf4, Pfas, Pfdn1, Pfdn2, Pfdn4, Pfdn5, Pfkfb1, Pfkfb2, Pfkfb3, Pfkfb4,
Pfkm, Pfkp, Pfn1, Pgam1, Pgam2, Pgam5, Pgap2, Pgap6, Pgbd5, Pgd, Pgghg, Pggt1b, Pgk1, Pgls, Pglyrp2, Pgm1, Pgm2, Pgm3, Pgm5, Pgp, Pgpep1l, Pgrmc2, Pgs1, Phactr1, Phactr3,
Phactr4, Phax, Phb1, Phb2, Phc2, Phc3, Pheta1, Pheta2, Phf11, Phf11a, Phf11b, Phf12, Phf13, Phf14, Phf19, Phf20, Phf21a, Phf21b, Phf23, Phf24, Phf5a, Phf7, Phf8, Phgdh, Phgr1,
Phip, Phka1, Phka2, Phkb, Phkg2, Phlda1, Phldb1, Phldb2, Phlpp1, Phlpp2, Phospho1, Phospho2, Phrf1, Phtf1, Phtf2, Phxr4, Phyh, Phyhd1, Phykpl, Pi16, Pi4k2a, Pi4ka, Pi4kb, Pianp, Pias2,
Pias3, Pias4, Pibf1, Picalm, Pick1, Pid1, Pidd1, Pierce2, Piezo1, Piezo2, Pigb, Pigc, Pigf, Pigg, Pigh, Pigl, Pigm, Pign, Pigo, Pigq, Pigs, Pigt, Pigu, Pigv, Pigw,
Pigx, Pigyl, Pigz, Pih1d1, Pih1d2, Pik3ap1, Pik3c2a, Pik3c2g, Pik3c3, Pik3ca, Pik3cb, Pik3cd, Pik3cg, Pik3ip1, Pik3r1, Pik3r2, Pik3r3, Pik3r4, Pik3r5, Pik3r6, Pikfyve, Pilra, Pilrb1, Pilrb2, Pim2,
Pim3, Pimreg, Pin1, Pin4, Pinlyp, Pinx1, Pip4k2a, Pip4k2b, Pip4p1, Pip4p2, Pip5k1a, Pip5k1c, Pip5kl1, Pipox, Pir, Pira13, Pirb, Pisd, Pithd1, Pitpna, Pitpnb, Pitpnc1, Pitpnm1, Pitpnm2, Pitpnm3,
Pitrm1, Pitx3, Piwil4, Pja2, Pjvk, Pkd1, Pkd1l2, Pkd1l3, Pkdcc, Pkhd1l1, Pkib, Pkig, Pkm, Pkn1, Pkn2, Pkn3, Pknox1, Pkp2, Pkp3, Pkp4, Pla1a, Pla2g10, Pla2g12b, Pla2g15, Pla2g2a,
Pla2g2e, Pla2g3, Pla2g4a, Pla2g4b, Pla2g4e, Pla2g4f, Pla2g5, Pla2g6, Pla2g7, Pla2r1, Plaa, Plaat3, Plaat5, Plac1, Plag1, Plagl1, Plagl2, Plat, Plau, Plaur, Plb1, Plcb1, Plcb2, Plcb4, Plcd3,
Plcd4, Plcg1, Plcg2, Plch1, Plch2, Plcl1, Plcxd1, Pld1, Pld2, Pld3, Pld4, Plec, Plek, Plekha1, Plekha2, Plekha4, Plekha5, Plekha6, Plekha7, Plekha8, Plekhb1, Plekhb2, Plekhf1, Plekhf2, Plekhg1,
Plekhg2, Plekhg4, Plekhg5, Plekhg6, Plekhh1, Plekhh2, Plekhh3, Plekhm1, Plekhm2, Plekhm3, Plet1, Plgrkt, Plin2, Plin3, Plin4, Plin5, Plk2, Plk3, Plk4, Plod1, Plod2, Plod3, Plp2, Plpp1, Plpp5,
Plppr2, Plrg1, Pls1, Plscr1, Plscr2, Plscr3, Plscr4, Pltp, Plxna2, Plxnb1, Plxnb2, Plxnb3, Plxnc1, Plxnd1, Pm20d1, Pmaip1, Pmepa1, Pmf1, Pml, Pmm1, Pmm2, Pmp22, Pmpcb, Pms1, Pms2,
Pmvk, Pnck, Pnisr, Pnkd, Pnkp, Pnn, Pno1, Pnp, Pnp2, Pnpla1, Pnpla2, Pnpla3, Pnpla6, Pnpla7, Pnpla8, Pnpo, Pnpt1, Pnrc1, Pnrc2, Poc1a, Poc1b, Poc5, Podnl1, Podxl, Podxl2,
Pofut1, Pofut2, Pofut4, Pogk, Poglut1, Pogz, Pola1, Pola2, Pold1, Pold2, Pold3, Pold4, Poldip2, Poldip3, Pole, Pole3, Pole4, Polg, Polg2, Polh, Poli, Polk, Poll, Polm, Poln,
Polq, Polr1b, Polr1d, Polr1e, Polr1f, Polr1h, Polr1has, Polr2a, Polr2b, Polr2c, Polr2e, Polr2f, Polr2g, Polr2h, Polr2j, Polr2k, Polr2l, Polr2m, Polr3a, Polr3b, Polr3c, Polr3d, Polr3e, Polr3f, Polr3gl,
Polr3h, Polr3k, Pomgnt1, Pomgnt2, Pomp, Pomt1, Pon3, Pop1, Pop4, Pop5, Pop7, Popdc2, Por, Postn, Pot1a, Pot1b, Potefam1, Pou2af1, Pou2f1, Pou2f2, Pou3f3, Pou5f1, Pou5f2, Pou6f1, Ppa1,
Ppa2, Ppan, Ppara, Ppard, Ppargc1a, Ppargc1b, Ppat, Ppcdc, Ppcs, Ppdpf, Ppef2, Ppfia1, Ppfia3, Ppfia4, Ppfibp1, Ppfibp2, Pphln1, Ppia, Ppib, Ppid, Ppie, Ppif, Ppig, Ppih, Ppil1,
Ppil2, Ppil3, Ppil4, Ppip5k1, Ppip5k2, Ppl, Ppm1a, Ppm1b, Ppm1d, Ppm1f, Ppm1g, Ppm1h, Ppm1k, Ppm1l, Ppm1m, Ppme1, Ppox, Ppp1ca, Ppp1cb, Ppp1cc, Ppp1r10, Ppp1r11, Ppp1r12a, Ppp1r12b, Ppp1r12c,
Ppp1r13l, Ppp1r14b, Ppp1r15a, Ppp1r15b, Ppp1r16a, Ppp1r16b, Ppp1r18, Ppp1r1a, Ppp1r1b, Ppp1r1c, Ppp1r2, Ppp1r21, Ppp1r35, Ppp1r37, Ppp1r3b, Ppp1r3d, Ppp1r3e, Ppp1r3f, Ppp1r7, Ppp1r8, Ppp1r9a, Ppp1r9b, Ppp2ca, Ppp2cb, Ppp2r1a,
Ppp2r2a, Ppp2r2d, Ppp2r3a, Ppp2r3c, Ppp2r3d, Ppp2r5a, Ppp2r5b, Ppp2r5c, Ppp2r5d, Ppp2r5e, Ppp3ca, Ppp3cb, Ppp3cc, Ppp3r1, Ppp4c, Ppp4r1, Ppp4r2, Ppp4r3a, Ppp4r3b, Ppp4r4, Ppp5c, Ppp6c, Ppp6r1, Ppp6r3, Pprc1,
Ppt1, Ppt2, Pptc7, Ppwd1, Pradc1, Praf2, Prag1, Pram1, Pramel12, Prc1, Prcc, Prcp, Prdm1, Prdm10, Prdm11, Prdm15, Prdm4, Prdm6, Prdm9, Prdx1, Prdx2, Prdx3, Prdx5, Prdx6, Preb,
Prelid1, Prelid2, Prelid3b, Prep, Prepl, Prex1, Prf1, Prg2, Prg4, Prickle2, Prim1, Prim2, Primpol, Prkab1, Prkab2, Prkaca, Prkacb, Prkag1, Prkag2, Prkar1b, Prkar2a, Prkca, Prkcb, Prkcd, Prkce,
Prkch, Prkci, Prkcq, Prkcsh, Prkcz, Prkd2, Prkd3, Prkdc, Prkg1, Prkg2, Prkn, Prkra, Prkrip1, Prkx, Prl2b1, Prl5a1, Prl6a1, Prl8a1, Prl8a2, Prm2, Prm3, Prmt2, Prmt3, Prmt5, Prmt6,
Prmt7, Prmt9, Prn, Prnd, Prnp, Prob1, Proc, Proca1, Procr, Prodh, Prol1, Prom1, Prop1, Prorp, Prorsd1, Pros1, Proser1, Proser3, Prox1, Prpf18, Prpf19, Prpf3, Prpf31, Prpf38a, Prpf38b,
Prpf39, Prpf4, Prpf40a, Prpf40b, Prpf4b, Prpf6, Prps1, Prps1l1, Prps1l3, Prpsap1, Prr13, Prr14, Prr14l, Prr15l, Prr18, Prr27, Prr29, Prr3, Prr5l, Prr7, Prr9, Prrc2a, Prrc2c, Prrg2, Prrg4,
Prrt1, Prrt2, Prss16, Prss27, Prss30, Prss32, Prss33, Prss36, Prss41, Prss43, Prss44, Prss46, Prss50, Prss51, Prss53, Prss57, Prtg, Prune1, Prx, Prxl2a, Prxl2b, Prxl2c, Psap, Psat1, Psd3,
Psd4, Psen1, Psen2, Psenen, Psip1, Pskh1, Psma1, Psma2, Psma3, Psma4, Psma5, Psma6, Psma7, Psmb1, Psmb10, Psmb2, Psmb3, Psmb4, Psmb6, Psmb7, Psmb8, Psmb9, Psmc1, Psmc2, Psmc3,
Psmc4, Psmc5, Psmc6, Psmd1, Psmd10, Psmd11, Psmd12, Psmd13, Psmd14, Psmd2, Psmd3, Psmd4, Psmd5, Psmd6, Psmd7, Psmd8, Psmd9, Psme1, Psme2, Psme3, Psme3ip1, Psme4, Psmf1, Psmg2, Psmg3,
Pspc1, Psph, Pstk, Pstpip1, Ptafr, Ptbp1, Ptbp2, Ptbp3, Ptcd1, Ptcd2, Ptch1, Ptch2, Ptdss1, Ptdss2, Pten, Pter, Ptger1, Ptger2, Ptger4, Ptges, Ptges2, Ptges3, Ptgfr, Ptgfrn, Ptgir,
Ptgr2, Ptgr3, Ptgs1, Ptgs2, Pth1r, Pth2r, Ptk2, Ptk2b, Ptk7, Ptma, Ptms, Ptov1, Ptp4a1, Ptp4a2, Ptp4a3, Ptpa, Ptpn1, Ptpn12, Ptpn13, Ptpn18, Ptpn2, Ptpn20, Ptpn21, Ptpn22, Ptpn23,
Ptpn3, Ptpn4, Ptpn5, Ptpn6, Ptpn7, Ptpn9, Ptpra, Ptprc, Ptprcap, Ptprd, Ptpre, Ptprg, Ptprj, Ptprm, Ptprn2, Ptpro, Ptprs, Ptpru, Ptrh1, Ptrh2, Ptrhd1, Pts, Pttg1, Pttg1ip, Ptx3,
Pudp, Puf60, Pum1, Pum2, Pum3, Pura, Pus1, Pus10, Pus3, Pus7, Pus7l, Pusl1, Pvr, Pwp1, Pwp2, Pwwp2a, Pwwp2b, Pwwp3b, Pxk, Pxmp4, Pxn, Pxylp1, Pycard, Pycr1, Pycr2,
Pycr3, Pygb, Pygl, Pygm, Pym1, Pyroxd1, Pyurf, Qars1, Qdpr, Qki, Qng1, Qpctl, Qrfp, Qrich1, Qser1, Qsox1, Qsox2, Qtgal, Qtman, Qtrt2, R3hcc1, R3hcc1l, R3hdm1, R3hdm2, Rab10,
Rab11a, Rab11b, Rab11fip1, Rab11fip2, Rab11fip3, Rab11fip4, Rab11fip5, Rab12, Rab13, Rab14, Rab15, Rab18, Rab1a, Rab1b, Rab20, Rab21, Rab22a, Rab24, Rab26, Rab27a, Rab28, Rab29, Rab2a, Rab2b, Rab30,
Rab31, Rab32, Rab34, Rab37, Rab39a, Rab39b, Rab3a, Rab3b, Rab3d, Rab3gap1, Rab3gap2, Rab3il1, Rab3ip, Rab40c, Rab42, Rab43, Rab4b, Rab5a, Rab5b, Rab5c, Rab5if, Rab6a, Rab7, Rab7b, Rab8a,
Rab8b, Rabac1, Rabep2, Rabepk, Rabgap1, Rabgap1l, Rabgef1, Rabggta, Rabggtb, Rabif, Rabl3, Rabl6, Rac1, Rac2, Rac3, Racgap1, Rack1, Rad1, Rad17, Rad18, Rad21, Rad23a, Rad23b, Rad50, Rad51,
Rad51ap1, Rad51b, Rad51c, Rad51d, Rad52, Rad54b, Rad54l, Rad54l2, Rad9a, Rad9b, Radil, Radx, Rae1, Raet1e, Raf1, Rag1, Rag2, Rai1, Rai14, Rala, Ralb, Ralbp1, Ralgapa1, Ralgapa2, Ralgapb,
Ralgds, Ralgps1, Ralgps2, Raly, Ramac, Ramacl, Ramp2, Ran, Ranbp1, Ranbp2, Ranbp3, Ranbp6, Ranbp9, Rangap1, Rap1b, Rap1gap, Rap1gds1, Rap2a, Rap2b, Rap2c, Rapgef1, Rapgef2, Rapgef3, Rapgef4, Rapgef5,
Rapgef6, Raph1, Rapsn, Rara, Rarb, Rarg, Rars1, Rars2, Rasa1, Rasa2, Rasa4, Rasal1, Rasal2, Rasal3, Rasd1, Rasgrf2, Rasgrp1, Rasgrp2, Rasgrp3, Rasgrp4, Rasl10b, Rasl11b, Rassf1, Rassf2, Rassf4,
Rassf5, Rassf6, Rassf7, Rassf8, Raver1, Raver2, Rb1, Rb1cc1, Rbak, Rbbp4, Rbbp5, Rbbp6, Rbbp7, Rbbp8, Rbck1, Rbfa, Rbfox2, Rbis, Rbks, Rbl1, Rbl2, Rbm12, Rbm12b1, Rbm15, Rbm17,
Rbm18, Rbm19, Rbm20, Rbm22, Rbm25, Rbm26, Rbm27, Rbm28, Rbm3, Rbm33, Rbm34, Rbm38, Rbm39, Rbm4, Rbm41, Rbm42, Rbm43, Rbm44, Rbm47, Rbm48, Rbm4b, Rbm5, Rbm6, Rbms1, Rbms2,
Rbms3, Rbmx, Rbmx2, Rbmxl1, Rbp1, Rbp4, Rbpj, Rbpjl, Rbpms, Rbsn, Rbx1, Rc3h1, Rc3h2, Rcan1, Rcan2, Rcan3, Rcbtb1, Rcbtb2, Rcc1, Rcc1l, Rcc2, Rccd1, Rce1, Rchy1, Rcl1,
Rcn2, Rcor1, Rcor3, Rcsd1, Rcvrn, Rdh1, Rdh10, Rdh11, Rdh12, Rdh13, Rdh14, Rdh16f1, Rdh5, Rdh8, Rdm1, Rdx, Rec114, Rec8, Recql, Recql4, Recql5, Reep1, Reep2, Reep3, Reep4,
Reep5, Reg4, Rela, Relb, Relch, Rell1, Rell2, Reln, Relt, Rem1, Rem2, Repin1, Reps1, Rer1, Rere, Resf1, Rest, Retn, Retnlg, Retreg1, Retreg2, Retreg3, Retsat, Rev1, Rev3l,
Rex1bd, Rexo1, Rexo2, Rexo4, Rexo5, Rfc1, Rfc2, Rfc3, Rfc4, Rfc5, Rfesd, Rffl, Rfng, Rft1, Rftn1, Rfwd3, Rfx1, Rfx2, Rfx3, Rfx5, Rfx7, Rfxank, Rfxap, Rgcc, Rgl1,
Rgl2, Rgs1, Rgs11, Rgs12, Rgs14, Rgs16, Rgs17, Rgs18, Rgs19, Rgs2, Rgs20, Rgs22, Rgs3, Rgs6, Rgs7, Rgs7bp, Rgs9, Rgs9bp, Rgsl1, Rhbdd1, Rhbdd2, Rhbdd3, Rhbdf2, Rhd, Rheb,
Rhebl1, Rhno1, Rhoa, Rhob, Rhobtb1, Rhoc, Rhod, Rhog, Rhoh, Rhoj, Rhoq, Rhot1, Rhot2, Rhou, Ric1, Ric8a, Ric8b, Rictor, Rif1, Rigi, Rilpl1, Rilpl2, Rimbp2, Rims1, Rims3,
Rin1, Rin2, Rin3, Ring1, Rint1, Riok1, Riok2, Riok3, Riox1, Riox2, Ripk1, Ripk2, Ripk3, Ripor2, Ripor3, Rit1, Rita1, Rlbp1, Rlf, Rlim, Rmc1, Rmdn1, Rmi1, Rmi2, Rmnd1,
Rmnd5a, Rmnd5b, Rmp64, Rnase1, Rnase10, Rnase4, Rnase6, Rnaseh1, Rnaseh2a, Rnaseh2b, Rnasek, Rnasel, Rnd1, Rnd2, Rnd3, Rnf10, Rnf103, Rnf11, Rnf113a2, Rnf115, Rnf121, Rnf122, Rnf123, Rnf126, Rnf128,
Rnf13, Rnf130, Rnf135, Rnf139, Rnf14, Rnf141, Rnf144b, Rnf145, Rnf149, Rnf150, Rnf157, Rnf167, Rnf168, Rnf169, Rnf170, Rnf180, Rnf181, Rnf182, Rnf183, Rnf185, Rnf187, Rnf19b, Rnf2, Rnf20, Rnf207,
Rnf208, Rnf213, Rnf214, Rnf215, Rnf216, Rnf217, Rnf220, Rnf24, Rnf25, Rnf31, Rnf34, Rnf38, Rnf39, Rnf4, Rnf41, Rnf43, Rnf44, Rnf5, Rnf6, Rnf7, Rnf8, Rnft1, Rnft2, Rngtt, Rnh1,
Rnls, Rnmt, Rnpc3, Rnpep, Rnps1, Ro60, Robo2, Robo3, Rock1, Rogdi, Rom1, Romo1, Ropn1l, Ror1, Ror2, Rora, Rorc, Rp2, Rpa1, Rpain, Rpap3, Rpe, Rpf1, Rpf2, Rpgr,
Rpgrip1, Rpgrip1l, Rph3a, Rph3al, Rpia, Rpl10, Rpl10a, Rpl11, Rpl12, Rpl13, Rpl13a, Rpl14, Rpl15, Rpl17, Rpl18, Rpl19, Rpl21, Rpl22, Rpl22l1, Rpl23a, Rpl24, Rpl26, Rpl27, Rpl27a, Rpl27rt,
Rpl28, Rpl29, Rpl3, Rpl30, Rpl31, Rpl32, Rpl34, Rpl35, Rpl35a, Rpl36, Rpl36a, Rpl37, Rpl37a, Rpl38, Rpl39, Rpl4, Rpl41, Rpl5, Rpl6, Rpl7, Rpl7a, Rpl7l1, Rpl8, Rpl9, Rpl9-ps1,
Rplp0, Rplp1, Rplp2, Rpn1, Rpn2, Rpp14, Rpp21, Rpp25, Rpp25l, Rpp38, Rprd1a, Rprd1b, Rprd2, Rps10, Rps11, Rps12, Rps13, Rps14, Rps15, Rps15a, Rps16, Rps17, Rps18, Rps18-ps6, Rps19,
Rps19bp1, Rps2, Rps20, Rps21, Rps24, Rps25, Rps26, Rps27, Rps27a, Rps27l, Rps28, Rps29, Rps3, Rps3a1, Rps4x, Rps5, Rps6, Rps6ka1, Rps6ka2, Rps6ka3, Rps6ka4, Rps6ka5, Rps6ka6, Rps6kb1, Rps6kb2,
Rps6kc1, Rps7, Rps8, Rps9, Rpsa, Rptor, Rpusd1, Rpusd2, Rpusd3, Rpusd4, Rrad, Rraga, Rragc, Rragd, Rras, Rras2, Rrbp1, Rreb1, Rrm1, Rrm2, Rrm2b, Rrn3, Rrp1, Rrp12, Rrp15,
Rrp1b, Rrp7a, Rrp8, Rrp9, Rrs1, Rsad1, Rsad2, Rsbn1, Rsbn1l, Rsf1, Rsl1, Rsl1d1, Rsl24d1, Rsph3a, Rsph3b, Rsph9, Rspry1, Rsrc1, Rsrc2, Rsrp1, Rsu1, Rtca, Rtcb, Rtel1, Rtf2,
Rtkn, Rtl3, Rtl8b, Rtn2, Rtn3, Rtn4, Rtn4ip1, Rtp4, Rtraf, Rttn, Rubcn, Rubcnl, Rufy1, Rufy2, Rufy3, Rufy4, Rundc3a, Rundc3b, Runx1t1, Runx2, Rusc1, Rusc2, Rusf1, Ruvbl1, Ruvbl2,
Rwdd1, Rwdd2a, Rwdd3, Rwdd4a, Rxfp1, Rxrb, Rxylt1, Ryk, Ryr3, S100a1, S100a10, S100a11, S100a13, S100a2, S100a4, S100a5, S100a6, S100a8, S100a9, S100pbp, S1pr1, S1pr2, S1pr4, Saa1, Saa3,
Saal1, Sac3d1, Sack1f, Sack1g, Sacm1l, Sacs, Sae1, Safb, Safb2, Sag, Sall2, Sall4, Samd10, Samd11, Samd13, Samd3, Samd4, Samd8, Samd9l, Samhd1, Samm50, Samsn1, Sanbr, Sap30, Sap30bp,
Sapcd1, Sapcd2, Sar1a, Sar1b, Saraf, Sardh, Sarm1, Sars2, Sart3, Sash1, Sash3, Sass6, Sat1, Satb1, Satb2, Saxo2, Saysd1, Sbds, Sbf1, Sbf2, Sbk2, Sbno1, Sbno2, Sbsn, Sc5d,
Scaf1, Scaf11, Scaf4, Scaf8, Scamp1, Scamp2, Scamp3, Scamp4, Scamp5, Scand1, Scarb1, Scarb2, Scarf2, Scart1, Sccpdh, Scd4, Scel, Scfd1, Scfd2, Scg2, Scg5, Scgb1a1, Scgb1c1, Scgb2b26, Scgb2b27,
Scgn, Schip1, Scimp, Sclt1, Scly, Scmh1, Scml4, Scn11a, Scn1b, Scn2b, Scn3a, Scn4a, Scnm1, Scnn1g, Sco1, Sco2, Scoc, Scp2, Scpep1, Scpppq1, Scrib, Scrn1, Scrn2, Scrn3, Scrt2,
Scube2, Scyl1, Scyl2, Scyl3, Sdad1, Sdc1, Sdc3, Sdc4, Sdcbp, Sdcbp2, Sdccag8, Sde2, Sdf2, Sdf2l1, Sdf4, Sdha, Sdhaf1, Sdhaf2, Sdhaf3, Sdhaf4, Sdhb, Sdhc, Sdhd, Sdk1, Sdk2,
Sdr16c6, Sdr39u1, Sdr42e1, Sdr9c7, Sec11a, Sec11c, Sec13, Sec14l1, Sec16a, Sec16b, Sec22b, Sec22c, Sec23a, Sec23b, Sec23ip, Sec24a, Sec24b, Sec24c, Sec24d, Sec31a, Sec61a1, Sec61a2, Sec61b, Sec61bl, Sec61g,
Sec62, Sec63, Secisbp2, Secisbp2l, Sectm1b, Seh1l, Sel1l, Sele, Selenof, Selenoh, Selenoi, Selenok, Selenom, Selenop, Selenos, Selenot, Selenow, Sell, Selp, Selplg, Sem1, Sema3a, Sema3b, Sema3c, Sema3g,
Sema4a, Sema4b, Sema4d, Sema4f, Sema6a, Sema6b, Sema6c, Sema6d, Semp2l1, Senp1, Senp2, Senp3, Senp5, Senp6, Senp7, Senp8, Sephs1, Sephs2, Sepsecs, Septin1, Septin10, Septin11, Septin14, Septin2, Septin3,
Septin4, Septin7, Septin8, Septin9, Serbp1, Serf2, Sergef, Serhl, Serinc1, Serinc3, Serinc4, Serinc5, Serp2, Serpina3a, Serpina3b, Serpina3f, Serpina3g, Serpina3i, Serpina3k, Serpina3m, Serpina5, Serpina6, Serpina7, Serpinb10, Serpinb12

Transcription factor: Junb (jun B proto-oncogene, AP-1 transcription factor subunit)
